Neurotrophin-3 (NTF3)
Therapeutic Target Database, discontinued target

Gene: NTF3
Synonyms: Neurotrophic factor; Nerve growth factor 2; NT-3; NGF-2; HDNF
Class: Growth factor
Function: Seems to promote the survival of visceral and proprioceptive sensory neurons.

Drugs by highest clinical status
Discontinued in Phase 2: NT-3 (modulator)
Terminated: ReN-1826 (inhibitor)
